Organism: Nakaseomyces glabratus CBS 138
Source: Gene Ontology annotations
Aspect: molecular function
Evidence codes: IEA electronic annotation

Genes annotated directly (2):
- CAGL0I04048g: enables, IEA
- FBP1 (fructose 1,6-bisphosphate 1-phosphatase): enables, IEA

Further genes annotated to more specific terms (50):
- PMU1 (PMU1)
- CAGL0J03256g
- CAGL0H04389g
- INP53 (INP53)
- PPH21 (serine/threonine-protein phosphatase)
- PMU3 (phosphoglycerate mutase family protein)
- CAGL0I09064g
- CAGL0F08173g
- SER2 (phosphoserine phosphatase)
- CAGL0K00297g
- CAGL0F03223g
- CAGL0C05533g
- TRL1 (tRNA ligase)
- CAGL0E06556g
- CAGL0C05269g
- CAGL0L04422g
- CAGL0L04180g
- CAGL0J07040g
- CAGL0K01331g
- CAGL0K00935g
- CAGL0K02035g
- CAGL0J04356g
- CAGL0A01177g
- CAGL0C01507g
- CAGL0M02959g
- CAGL0F05973g
- CAGL0D03234g
- CAGL0E05654g
- CAGL0D02464g
- CAGL0F06809g
- UTR4 (putative acireductone synthase UTR4)
- CAGL0K02959g
- CAGL0D01320g
- PHO8 (alkaline phosphatase PHO8)
- CAGL0C05423g
- PDE2 (3',5'-cyclic-nucleotide phosphodiesterase PDE2)
- PMU2 (phosphoglycerate mutase family protein)
- CAGL0H05885g
- CAGL0J02134g
- CAGL0H07667g
- CAGL0K06875g
- CNA1
- MET22 (3'(2'),5'-bisphosphate nucleotidase)
- CAGL0D05610g
- CAGL0C04499g
- CAGL0G04719g
- CAGL0A04301g
- CAGL0H03641g
- CAGL0C01925g
- CAGL0M06765g

GO term: phosphoric ester hydrolase activity
Catalysis of the reaction: RPO-R' + H2O = RPOOH + R'H. This reaction is the hydrolysis of any phosphoric ester bond, any ester formed from orthophosphoric acid, O=P(OH)3.
Identifier: GO:0042578
Parent terms: is a hydrolase activity, acting on ester bonds
Child terms with annotated genes: phosphoric diester hydrolase activity (12); phosphatase activity (40)
